GO term: canonical glycolysis
Species: Rattus norvegicus
Database: Gene Ontology annotations
Description: The glycolytic process that begins with the conversion of glucose to glucose-6-phosphate by glucokinase activity. Glycolytic processes are the chemical reactions and pathways resulting in the breakdown of a carbohydrate into pyruvate, with the concomitant production of a small amount of ATP.
Identifier: GO:0061621
Parent terms: is a glucose catabolic process; is a glycolytic process through glucose-6-phosphate
Aspect: biological process
Evidence codes: IBA biological aspect of ancestor; IDA direct assay; IEA electronic annotation; ISO sequence orthology

Genes annotated directly (11):
- Pgam2 (phosphoglycerate mutase 2): involved in, IBA; IEA; ISO
- Foxk2 (forkhead box K2): acts upstream of, ISO
- Pfkm (phosphofructokinase, muscle): acts upstream of or within, ISO | involved in, IBA; ISO
- Pfkl (phosphofructokinase, liver type): involved in, IBA
- Gpi (glucose-6-phosphate isomerase): involved in, IEA; ISO
- Pfkp (phosphofructokinase, platelet): involved in, IBA
- Foxk1 (forkhead box K1): acts upstream of, ISO
- Bcl2l13 (Bcl2-like 13): acts upstream of or within, ISO
- Pgam1 (phosphoglycerate mutase 1): involved in, IBA; ISO
- Eno1 (enolase 1): involved in, IDA PMID:15041191; ISO
- Eno2 (enolase 2): involved in, IDA PMID:15041191

Genes annotated directly: involved in, ISO (8):
- Aldoa (aldolase, fructose-bisphosphate A)
- Eno3 (enolase 3)
- Gapdh (glyceraldehyde-3-phosphate dehydrogenase)
- Hk1 (hexokinase 1)
- Hk2 (hexokinase 2)
- Pgk1 (phosphoglycerate kinase 1)
- Pkm (pyruvate kinase M1/2)
- Tpi1 (triosephosphate isomerase 1)
